# U2-type post-mRNA release spliceosomal complex

Organism: Rattus norvegicus
Source: Gene Ontology annotations
Aspect: cellular component
Evidence codes: IBA biological aspect of ancestor; IEA electronic annotation; ISO sequence orthology; ISS sequence or structural similarity

A spliceosomal complex that is formed following the release of the spliced product from the post-spliceosomal complex and contains the excised intron and the U2, U5 and U6 snRNPs.

Genes annotated directly (3):
- Dhx15 (DEAH-box helicase 15): colocalizes with, IEA | part of, ISO
- Gcfc2 (GC-rich sequence DNA-binding factor 2): part of, IEA; ISO
- Tfip11 (tuftelin interacting protein 11): part of, ISS; IBA; IEA; ISO

Identifier: GO:0071008
Synonyms: major post-mRNA release spliceosomal complex; U2/U5/U6 snRNP complex; U2/U5/U6 tri-snRNP complex
Parent terms: is a U2-type spliceosomal complex; is a post-mRNA release spliceosomal complex
